calcium channel activity
Macaca mulatta, Gene Ontology annotations

Enables the energy-independent facilitated diffusion of a calcium ion through a transmembrane aqueous pore or channel.

Identifier: GO:0005262
Parent terms: is a monoatomic cation channel activity; is a calcium ion transmembrane transporter activity
Child terms with annotated genes: voltage-gated calcium channel activity (38); stretch-activated, monoatomic cation-selective, calcium channel activity (1); store-operated calcium channel activity (10); ligand-gated calcium channel activity (24)
Aspect: molecular function
Evidence codes: IBA biological aspect of ancestor; IEA electronic annotation

Genes annotated directly (7):
- TRPV4 (transient receptor potential cation channel subfamily V member 4): enables, IEA; IBA
- PKD2 (polycystin 2, transient receptor potential cation channel): contributes to, IEA
- GRIN3B (glutamate ionotropic receptor NMDA type subunit 3B): contributes to, IEA
- PKD1 (polycystin 1, transient receptor potential channel interacting): contributes to, IEA | enables, IEA
- TMCO1 (transmembrane and coiled-coil domains 1): enables, IEA; IBA
- GRIN1 (glutamate ionotropic receptor NMDA type subunit 1): contributes to, IEA
- MCU (mitochondrial calcium uniporter): enables, IEA; IBA

Genes annotated directly: enables, IBA; IEA (9):
TRPM3, TRPV5, TRPV2, TRPM1, TRPV1, TRPV3, PKD2L1, TRPM7, TRPV6

Genes annotated directly: enables, IEA (32):
TMC1, TMEM37, SEC61A1, RYR2, CACNA1D, MCOLN3, RYR1, ORAI1, PANX3, TRPC3, PANX1, ITPR3, TRPC4, TRPC6, TRPM8, TRPC2, GRIN2A, TRPC1, MCOLN1, TRPC5, TRPM4, MCOLN2, TMC2, PSEN1, ITPR1,
TRPC7, TRPA1, TPCN2, ITPR2, GRIN3A, RYR3, LOC100425888

Genes annotated directly: enables, IBA (16):
FAIM2, GHITM, HUS1, LOC114669859, LOC708234, PKD1L3, PKDREJ, SLC24A1, SLC24A2, SLC24A3, SLC24A4, SLC24A5, TMBIM1, TMBIM4, TMBIM6, TRPM6

Further genes annotated to more specific terms (44):
- BNIP1 (BCL2 interacting protein 1)
- CACHD1 (cache domain containing 1)
- CACNA1A (calcium voltage-gated channel subunit alpha1 A)
- CACNA1B (calcium voltage-gated channel subunit alpha1 B)
- CACNA1C (calcium voltage-gated channel subunit alpha1 C)
- CACNA1E (calcium voltage-gated channel subunit alpha1 E)
- CACNA1F (calcium voltage-gated channel subunit alpha1 F)
- CACNA1G (calcium voltage-gated channel subunit alpha1 G)
- CACNA1H (calcium voltage-gated channel subunit alpha1 H)
- CACNA1I (calcium voltage-gated channel subunit alpha1 I)
- CACNA1S (calcium voltage-gated channel subunit alpha1 S)
- CACNA2D1 (calcium voltage-gated channel auxiliary subunit alpha2delta 1)
- CACNA2D2 (calcium voltage-gated channel auxiliary subunit alpha2delta 2)
- CACNA2D3 (calcium voltage-gated channel auxiliary subunit alpha2delta 3)
- CACNA2D4 (calcium voltage-gated channel auxiliary subunit alpha2delta 4)
- CACNB1 (calcium voltage-gated channel auxiliary subunit beta 1)
- CACNB2 (calcium voltage-gated channel auxiliary subunit beta 2)
- CACNB3 (calcium voltage-gated channel auxiliary subunit beta 3)
- CACNB4 (calcium voltage-gated channel auxiliary subunit beta 4)
- CACNG1 (calcium voltage-gated channel auxiliary subunit gamma 1)
- CACNG2 (calcium voltage-gated channel auxiliary subunit gamma 2)
- CACNG3 (calcium voltage-gated channel auxiliary subunit gamma 3)
- CACNG4 (calcium voltage-gated channel auxiliary subunit gamma 4)
- CACNG5 (calcium voltage-gated channel auxiliary subunit gamma 5)
- CACNG7 (calcium voltage-gated channel auxiliary subunit gamma 7)
- CACNG8 (calcium voltage-gated channel auxiliary subunit gamma 8)
- CALHM1 (calcium homeostasis modulator 1)
- CATSPER1 (cation channel sperm associated 1)
- CATSPER3 (cation channel sperm associated 3)
- CATSPER4 (cation channel sperm associated 4)
- GRIK2 (glutamate ionotropic receptor kainate type subunit 2)
- GRIK3 (glutamate ionotropic receptor kainate type subunit 3)
- GRIN2B (glutamate ionotropic receptor NMDA type subunit 2B)
- GRIN2D (glutamate ionotropic receptor NMDA type subunit 2D)
- GRM7 (glutamate metabotropic receptor 7)
- OPRM1 (opioid receptor mu 1)
- ORAI2 (ORAI calcium release-activated calcium modulator 2)
- ORAI3 (ORAI calcium release-activated calcium modulator 3)
- P2RX1 (purinergic receptor P2X 1)
- P2RX4 (purinergic receptor P2X 4)
- STIM2 (stromal interaction molecule 2)
- TPCN1 (two pore segment channel 1)
- TRPM2 (transient receptor potential cation channel subfamily M member 2)
- TSPOAP1 (TSPO associated protein 1)
